Organism: Mus musculus
Source: Enrichr library MGI Mammalian Phenotype Level 4 2024
Set type: genes associated with a phenotype
Resource: http://www.informatics.jax.org/

Genes (11):
E2f4, Lbr, Abhd5, Ptpn6, Cebpa, Nfkbia, Crebbp, Sstr4, Rigi, Spi1, Lyst

Gene list: Abnormal Granulocyte Morphology MP:0002441
